# angina

Organism: Homo sapiens
Source: Harmonizome dataset GAD Gene-Disease Associations
Set type: disease
Association: gene-disease associations curated from genetic association studies
Measurement: genetic association by data aggregation from genome-wide association and other genetic association studies

Genes (11):
- CPB2 (carboxypeptidase B2)
- CYBA (cytochrome b-245 alpha chain)
- FGA (fibrinogen alpha chain)
- FGB (fibrinogen beta chain)
- GP1BA (glycoprotein Ib platelet subunit alpha)
- ITGA3 (integrin subunit alpha 3)
- MMP3 (matrix metallopeptidase 3)
- MMP9 (matrix metallopeptidase 9)
- PLA2G7 (phospholipase A2 group VII)
- PON1 (paraoxonase 1)
- TAF1 (TATA-box binding protein associated factor 1)
